Transcription factor: L3MBTL4 (L3MBTL histone methyl-lysine binding protein 4)
Species: Homo sapiens
Database: ChEA3 tissue library, circulatory
Content: genes co-expressed with the factor in samples of this tissue

Co-expressed genes (299):
STOX2, TRMT9B, PPARGC1B, MLIP, FPGT-TNNI3K, SOX6, PPP1R9A, FILIP1, MYH14, FSD2, PLEKHA5, FGF12, ZNF91, SLC16A12, RRAGD, NCAM1, KBTBD12, CDIN1, ST8SIA5, SLC2A4, DPY19L1P1, NHLRC2, ANO5, GTF2IRD2, ADPRHL1,
ATP1B2, NDRG2, ACOT11, GARNL3, PLIN5, LCLAT1, TMEM116, ESRRG, TNNT2, SRL, PPM1L, BCO2, RNF150, RP11-307A17.2, TLCD4, VIPR2, PDZD2, SPTB, KCNJ5, PRKAA2, ATP1A2, TACC2, UBAP1L, TRDN, HIF3A,
MCF2L, AKAP19, DMD, CORIN, SORBS1, ZNF891, AMY2B, MPPED2, PKP2, MUC20, RYR2, ADCY1, MB, OBSCN, DES, CASQ2, GPR17, DAPK2, ZNF493, CNTNAP2, ASB15, ASB18, PIP5K1B, RBFOX1, RAB21,
RP11-56H7.2, CCDC141, ZNF382, ARIH1, UNC45B, DPY19L2, ADCY5, TTN, RP11-415I12.2, GALNT17, ZNF540, CYB5R5, KCNV1, KIR3DX1, ZNF529, MYOM3, IGSF9B, PDE4DIP, HEYL, MCF2L2, ASB3, SPPL2A, PLCXD3, LDB3, DPY19L2P1,
TOGARAM2, RGS6, PRDM7, EFCAB6, AKAP13, PGAM2, ACTN2, SMPX, REEP1, NEBL, NCOA1, NMRK2, RGMA, SLC8A1, CACNB2, WDR31, CYP2J2, ZC3H6, ZNF383, RP11-74M13.4, FABP3, STARD9, MYO18A, CACNA1C, SLC5A1,
WNK2, TSPOAP1, CTNNA3, ZNF844, FAM221A, POPDC2, ZNF431, PPM1A, MYBPC3, GAB1, KLHL24, PPP1R12B, ADCY2, QKI, SFXN2, MYOT, CCDC30, KLHL31, KANSL1L, ZNF660, LRRTM2, COBL, C4BPB, ITGA9, MYOZ2,
SLC14A2, CKMT2, RPP14, TCAP, SEMA6A, ZNF780B, TATDN2P1, MGAT4C, CDK18, ARHGAP26, TMOD1, CDKL5, KCNQ1, GPLD1, CPEB4, ZBTB20, ZDHHC15, FITM2, CTCFL, HRC, RP11-203L2.3, RP11-30P21.2, SACK1F, KIF1A, MYH7,
CD180, DMAC2L, CATSPER2, MRPL42, MAOB, HIPK3, C8orf34, CTD-2311M21.2, RBM12B, ZNF566, CSMD3, SLC27A6, SAG, STYXL2, CREB5, SORBS2, OPRD1, MTND1P21, ZNF483, PPM1K, MMS22L, C10orf71, CPEB3, FAM227A, PTP4A3,
STK33, CERS6, ABHD18, ZNF527, PAIP2B, C15orf40, PROX1, CASZ1, CTNND2, SLC22A5, OPHN1, ACSS3, LRRC74B, CECR2, CH17-472G23.4, PCDHA4, TBX20, LRRC10, PDE6A, FBXO40, GNG7, WFDC1, ZNF546, MYL3, C14orf180,
HOGA1, MDM4, APOBEC2, SCAND2P, PIAS2, RBPMS2, LRRC2, PDE7A, ADRB1, DPH6, CMYA5, ASPA, SLC25A4, MEF2A, ZNF208, B3GAT1, TNRC6B, SUZ12P1, RABGAP1L, USP2, MTRFR, RP11-812D23.1, LARGE1, RETREG1, ZNF680,
ZNF587, MSI2, HLA-DQA1, MITF, DRC8, USP13, NPY6RP, GABPB2, PLEKHA7, TRIM55, NPFFR1, JPH2, ZNF8, SLC4A5, TMEM236, SEC14L5, ZFAND4, PCDHGA8, PLA2G5, PDE3A, ZNF154, BMPR1AP1, TPRXL, PARM1, RMND5A,
TNNI3K, METTL21A, DIP2C-AS1, RPS4XP5, KRT8P24, CA5B, GREB1, PIK3R1, ARHGAP5, ZNF445, SYNPO2L, LYRM7, PLN, KATNAL2, SPATA6, EPM2AIP1, RHEBP3, ZNF793, TMEM168, RPL3L, ZNF568, ERBB4, GALNT16, ZNF347
